GO term: formate-tetrahydrofolate ligase activity
Species: Sus scrofa
Database: Gene Ontology annotations
Description: Catalysis of the reaction: ATP + formate + tetrahydrofolate = ADP + phosphate + 10-formyltetrahydrofolate.
Identifier: GO:0004329
Synonyms: 10-formyl-THF synthetase activity
Parent terms: is a ligase activity, forming carbon-nitrogen bonds
Aspect: molecular function
Evidence codes: IBA biological aspect of ancestor; IEA electronic annotation

Genes annotated directly (2):
- MTHFD1L (methylenetetrahydrofolate dehydrogenase (NADP+ dependent) 1 like): enables, IEA; IBA
- MTHFD1 (methylenetetrahydrofolate dehydrogenase, cyclohydrolase and formyltetrahydrofolate synthetase 1): enables, IEA
